trans-synaptic protein complex
Caenorhabditis elegans, Gene Ontology annotations

A protein complex that spans the synaptic cleft and has parts in both the pre- and post-synaptic membranes.

Identifier: GO:0098820
Parent terms: is a protein-containing complex
Aspect: cellular component
Evidence codes: IBA biological aspect of ancestor

Genes annotated directly (2):
- bam-2 (Neurexin-related protein bam-2): part of, IBA
- nrx-1 (Neurexin-3-beta): part of, IBA
